Set: GOBP_LIPOPHAGY
Species: Mus musculus
Database: MSigDB 2026.2.Mm, GO biological process
Description: lipophagy
Exact source: GO:0061724

Members (9):
- Rab7 (RAB7, member RAS oncogene family)
- Sesn2 (sestrin 2)
- Aup1 (ancient ubiquitous protein 1)
- Adrb2 (adrenergic receptor, beta 2)
- Sptlc2 (serine palmitoyltransferase, long chain base subunit 2)
- Spart (spartin)
- Pdzd8 (PDZ domain containing 8)
- Htt (huntingtin)
- Sptlc1 (serine palmitoyltransferase, long chain base subunit 1)
